Organism: Homo sapiens
Source: Enrichr library Orphanet Augmented 2021
Set type: genes associated with a disease
Resource: http://www.orphadata.org/

Genes (101):
COPZ1, TCTA, CHP1, MCU, MICU1, SNX3, HSDL2, WSB2, RTN3, NDUFB6, VAMP3, MPC1, ATP6V0D1, CYB5D2, PRDX3, SNAP29, CAPZA2, GDE1, DUSP3, TMEM230, TTC1, PSAP, GABARAPL2, ACTR1A, EMC3,
PPP1R11, PNKD, TST, NPTN, LYRM1, ATP6V1E1, MTFR1L, SLC25A11, AP3S2, UBE2L3, SWI5, ATP6V1D, GHITM, ACTR10, CETN2, PEX19, VPS26A, GSTO1, TALDO1, ANAPC13, DCAF6, NSFL1C, GET1, ATP6V1F, GABARAP,
LTAP1, LAMP2, COPS4, CYB5R1, PGD, TM2D2, HMGCL, VTI1B, COMMD9, DYNLRB1, DAD1, RTF2, MKKS, ITFG1, SERINC3, SCP2, SDHB, RNF5, HEBP1, AP2M1, CHMP5, ANXA7, CHMP3, VDAC3, ALDH9A1,
TSG101, ECHS1, RAB10, RALB, TCAIM, MPC2, PCMT1, HADHB, DCTN3, BRK1, AIG1, RNASEK, UROD, UBAP1, COA3, COPS7A, CRAT, NAPA, SNAPIN, NEDD8, YIPF3, BABAM2, DCTN2, LEPROT, LAMTOR1,
AGPAT1

Gene set: Proximal myopathy with extrapyramidal signs ORPHA:401768
